MVD (Homo sapiens): relations recorded in curated interaction databases

MVD interacts with ACVR2B (BioGRID) [PMID 35271311]; AGR2 (BioGRID) [PMID 30575818]; ASS1 (BioGRID) [PMID 22863883]; ATP6V0D1 (IntAct/BioGRID) [PMID 28514442, 33961781]; BCAR1 (BioGRID) [PMID 33001583]; BTAF1 (BioGRID/HPRD) [PMID 12646231]; CAPN1 (BioGRID) [PMID 22863883]; CASP7 (BioGRID) [PMID 22863883]; CDK1 (IntAct/BioGRID) [PMID 26496610]; CNDP2 (BioGRID) [PMID 22863883]; CSE1L (BioGRID) [PMID 22863883]; CTBP2 (IntAct/BioGRID) [PMID 26496610]; CTSA (BioGRID) [PMID 22863883]; EEF1G (IntAct/BioGRID/HPRD) [PMID 16169070]; EIF4EBP1 (IntAct/HPRD) [PMID 16169070]; EIF5A (BioGRID) [PMID 22863883]; FASN (BioGRID) [PMID 35271311]; FTO (BioGRID) [PMID 22863883]; GALK2 (BioGRID) [PMID 26344197]; GBP2 (BioGRID) [PMID 22863883]; GDA (BioGRID) [PMID 22863883]; GINS2 (BioGRID) [PMID 22863883]; GLS (BioGRID) [PMID 22863883]; GLT8D1 (BioGRID) [PMID 35271311]; GNB5 (IntAct/BioGRID/HPRD) [PMID 16169070].
MVD interacts with GNS (BioGRID) [PMID 22863883]; GSR (BioGRID) [PMID 22863883]; HMGCS1 (BioGRID) [PMID 26344197]; HNRNPH1 (BioGRID) [PMID 26760575]; HSPA1A (BioGRID) [PMID 32687490]; HSPA1B (BioGRID) [PMID 32687490]; HSPA7 (BioGRID) [PMID 32687490]; HSPA9 (BioGRID/HPRD) [PMID 12646231]; KYNU (BioGRID) [PMID 22863883]; LRIF1 (IntAct/BioGRID) [PMID 26496610]; NAMPT (BioGRID) [PMID 22863883]; NANS (BioGRID) [PMID 22863883]; NDRG1 (BioGRID) [PMID 22863883]; NSDHL (BioGRID) [PMID 35271311]; PEPD (BioGRID) [PMID 22863883]; PLEKHA4 (BioGRID) [PMID 31091453]; PRKN (BioGRID) [PMID 35256949]; RPS6KA1 (BioGRID) [PMID 22863883]; SETD1B (IntAct/BioGRID) [PMID 26496610]; SF1 (BioGRID) [PMID 35831314]; TRIM25 (BioGRID) [PMID 29117863]; TRIM67 (BioGRID) [PMID 36215168]; TTLL5 (BioGRID) [PMID 35271311]; WDR1 (BioGRID) [PMID 22863883]; YAP1 (BioGRID) [PMID 25796446].
MVD interacts with ZNF554 (BioGRID) [PMID 35271311]; ZRANB1 (BioGRID) [PMID 35944360].